Organism: Homo sapiens
Source: Gene Ontology annotations
Aspect: biological process
Evidence codes: IDA direct assay

Genes annotated directly (1):
- HSD17B10 (hydroxysteroid 17-beta dehydrogenase 10): involved in, IDA PMID:19706438

Further genes annotated to more specific terms (1):
HSD17B6

GO term: brexanolone metabolic process
The chemical reactions and pathways by which living organisms transform brexanolone.
Identifier: GO:0062173
Synonyms: allopregnanolone metabolic process; allopregnanolone metabolism; allotetrahydroprogesterone metabolic process; allotetrahydroprogesterone metabolism; brexanolone metabolism
Parent terms: is a steroid metabolic process; is a ketone metabolic process
Child terms with annotated genes: brexanolone catabolic process (1)
